Organism: Drosophila melanogaster
Source: Gene Ontology annotations
Aspect: biological process
Evidence codes: ISS sequence or structural similarity; TAS traceable author statement

Genes annotated directly (3):
- whd (withered): involved in, TAS PMID:31160709
- CPT2: involved in, TAS PMID:25588812
- colt (congested-like trachea): involved in, ISS

GO term: carnitine shuttle
The transfer of acyl groups to and from acyl-CoA molecules to form O-acylcarnitine, which can exchange across the mitochondrial inner membrane with unacylated carnitine.
Identifier: GO:0006853
Parent terms: is a long-chain fatty acid transport; is a intracellular lipid transport; is a fatty acid transmembrane transport; is a mitochondrial transmembrane transport
